# ZNF732 (zinc finger protein 732)

Organism: Homo sapiens
Source: ChEA3 tissue library, lung
Content: genes co-expressed with the factor in samples of this tissue

Co-expressed genes (300):
RP11-478C6.6, BNIP3P24, TEX15, BNIP3P22, ANLN, ZNF833P, ZNF730, CT45A8, RP11-478C6.5, SHOC1, ZNF676, BNIP3P42, TDRD9, RP13-492C18.2, UBA6, KNL1, CT45A9, ZNF841, PLK5, CENPE, SERBP1, PALS1, ZNF560, NUP205, XPO5,
HEATR1, NF2, ZNF525, ZNF702P, BRIP1, ERBIN, DEPDC1, KIF15, RAP1GAP2, ZNF418, NUP153, PRR11, TPX2, RP11-21I4.2, ANAPC1, KIF4A, GEMIN5, BNIP3P39, SF3B3, CENPI, TTK, RFC1, RRP1B, IMPDH2, ALKBH8,
PLK4, RACGAP1, STIL, CSE1L, U2SURP, NSD2, TSR1, SMC4, UHRF1, RIMBP3C, NUP155, ZNF727, BNIP3P29, TOPBP1, TMED8, G3BP1, DNMT1, NONO, OR13Z1P, TOP3A, NCAPG, MCM4, NDC1, RFWD3, ZZZ3,
RP11-365D23.2, ZNF736, ZNF887P, ZNF300, UTP20, ZNF286A, KIF20A, UHMK1, BNIP3P9, RIF1, ATP6V1C1, MGA, LANCL2, AHCTF1, KIF24, PGM2, IARS1, TWF1, KIF2C, ERVV-1, KIF20B, SLC35F2, CCNA2, LMNB2, EIF4A1,
XRCC5, ASPM, NUP188, RPL26, TRIO, CDC20, ITCH, HSPD1P11, ZNF229, RASAL2, HMMR, HASPIN, SMC2, RP11-20I20.1, CT83, CENPF, DEK, ZNF681, RP3-344J20.1, RP11-210N13.1, TASOR2, KNTC1, NETO2, AZIN1, RP11-575G13.2,
NAA15, GAS2L3, CKAP5, CDK6, CTD-2245F17.3, BUB1B, NCAPD2, CEP55, WDHD1, TFAM, DYNC2H1, BUB1, DIP2B, CT45A2, VOPP1, FANCM, BNIP3P17, PLEKHG4, MTATP6P16, CCT6A, CCT3, NEMP1, CDC25A, SMARCC1, PIP4K2C,
EGFR, NCBP1, ANKIB1, NUDT21, UBR5, TARS1, NUP133, ERCC6L, ZNF680, PDCD11, CHD8, YBX1P8, KPNA4, TCOF1, NUP50, ZNF43, PKP4, CILP2, MDN1, GTF2H2B, CEP164, XPO1, SASS6, TRIP12, RPL6,
GMPS, CDC7, ZNF528, EIF4H, MIB1, RUMY3, MCM7, CHAF1A, ANKRD13A, CNOT1, ZNF354C, RLIM, NOTCH2, CCNF, MTCO2P16, CHD7, VMA21, SRGAP2D, MCM2, CDK4, GTF3C4, PYGL, DHFR, USP1, RP11-381E24.1,
RP11-758M4.3, ARFGEF1, ZNF883, ZIK1, PDS5A, CTC-325H20.7, GLS, CLDN20, DTL, GATAD2A, YES1, H1-1, RP11-551G24.2, SMS, FBXO45, KIF11, ZNF544, H1-5, AL109923.1, CAD, NACC1, ATP11C, RHEBP3, PEG10, ESPL1,
ZNF845, ZNF28, LARS1, DEPDC1B, RNF113B, HLTF, RBM27, CKAP2L, CDV3, AC009310.1, ZNF849P, TCF19, KARS1, SRSF1, USP24, FLII, AC021106.1, RPS7, MTOR, ICE1, RP11-508N12.3, SLC10A5, DYNC1H1, TBK1, MKI67,
PAWR, FIGN, AKAP8P1, SIX4, IPO5, EPRS1, RPL7L1, RP11-181D18.4, DDIAS, MDC1, XPO4, CCT5, MYBL1, KLHL23, WDR36, OPA1, PES1, TTI1, RABEP1, SRPK1, NPM1, ZNF107, RPS10, MICAL3, CDK1,
SLF2, GSTCD, PRR14L, ZNF625, BAZ1B, SPAG5, ZNF880, NRAS, TUBB8P1, ZMYM3, GLO1, NUF2, ZNF714, RBM12, ZW10, DICER1, TAF9B, ARFGEF2, URB2, CAMSAP1, MTND5P31, AACSP1, GUF1, GNPNAT1, PAICS
